# calcium-dependent cell-cell adhesion

Organism: Caenorhabditis elegans
Source: Gene Ontology annotations
Aspect: biological process
Evidence codes: IEA electronic annotation

The attachment of one cell to another cell via adhesion molecules that require the presence of calcium for the interaction.

Genes annotated directly (1):
- cdh-1 (Cadherin domain-containing protein): involved in, IEA

Identifier: GO:0016339
Parent terms: is a cell-cell adhesion
